Organism: Homo sapiens
Source: Harmonizome dataset TISSUES Curated Tissue Protein Expression Evidence Scores
Set type: tissue
Association: protein-tissue associations by integrating evidence from manual literature curation
Measurement: association by literature curation

Genes (7):
KCNMB1 AEBP1 AGER VCAN TJP2 KCNMA1 CTNNBL1

Gene list: aortic smooth muscle
